Organism: Mus musculus (genes given as human orthologs)
Source: Harmonizome dataset MPO Gene-Phenotype Associations
Set type: phenotype
Association: gene-phenotype associations from phenotyping studies of knockout mice
Measurement: association by various assays depending on phenotype

Genes (22):
- ADGRG6 (adhesion G protein-coupled receptor G6)
- CD44 (CD44 molecule (IN blood group))
- CHDH (choline dehydrogenase)
- CISD2 (CDGSH iron sulfur domain 2)
- CLPP (caseinolytic mitochondrial matrix peptidase proteolytic subunit)
- HPRT1 (hypoxanthine phosphoribosyltransferase 1)
- HSPD1 (heat shock protein family D (Hsp60) member 1)
- MPV17 (mitochondrial inner membrane protein MPV17)
- MUC2 (mucin 2, oligomeric mucus/gel-forming)
- NDUFA13 (NADH:ubiquinone oxidoreductase subunit A13)
- NDUFS4 (NADH:ubiquinone oxidoreductase subunit S4)
- NOA1 (nitric oxide associated 1)
- OPA1 (OPA1 mitochondrial dynamin like GTPase)
- PEX13 (peroxisomal biogenesis factor 13)
- PLA2G6 (phospholipase A2 group VI)
- POLG2 (DNA polymerase gamma 2, accessory subunit)
- RNASEH1 (ribonuclease H1)
- SLC8A1 (solute carrier family 8 member A1)
- TFAM (transcription factor A, mitochondrial)
- TK2 (thymidine kinase 2)
- TYK2 (tyrosine kinase 2)
- VCP (valosin containing protein)

Gene list: abnormal mitochondrial inner membrane morphology
any structural anomaly of the inner, i.e. lumen-facing, lipid bilayer of the mitochondrial envelope, which is highly folded to form cristae (Mammalian Phenotype Ontology, MP_0011634)
Link: http://www.informatics.jax.org/searches/Phat.cgi?id=MP:0011634
